Organism: Homo sapiens
Source: Enrichr library Jensen DISEASES
Set type: genes associated with a disease
Resource: http://diseases.jensenlab.org/

Genes (310):
PPP1R10, VARS2, OLIG3, PADI2, PTPRJ, OR2B6, ANXA3, KIF5A, HLA-DPA1, TNXB, LY6G6F, NCALD, OR5V1, ZNF165, BAZ1A, SLC71A2, MLLT3, UHRF2, VPS52, PSMB8, HSPA1L, OR2W1, RIT2, CCR6, C9orf152,
NPAT, CD83, HLA-DQB1, TRIM31, PRRT1, KCNJ3, BICD1, HLA-DQB2, MRPS31, FAM107A, RNF39, RAB14, RTKN2, Q5T400, RPS18, NEU1, MICB, NRM, IER3, TRIM27, CDH6, PRSS16, CCL27, SH2B3, DEPDC5,
PTPN2, PRRC2A, FADS2, SLC30A1, BCOR, PHACTR3, TBX5, MGAT5, ENOX1, HMG20A, CALCOCO1, IL11RA, GRHL2, RBFOX2, OLFML3, CELF2, PRKCB, NFIA, CDH12, YTHDC2, MMEL1, C5, ZDBF2, CDK6, ATE1,
AIF1, ZBTB38, GRIN2A, GABBR1, PADI4, HRH2, CLSTN2, EIF4E3, RBM38, AIRE, PSMB9, PRICKLE1, C2, MAP2K6, TMPO, CTLA4, DKFZP667F0711, ATF6B, SPRED2, LST1, AGPAT5, RPLP1, APOM, PBX2, NOTCH4,
IP6K3, PTPN22, DDHD1, GDAP1, HLA-A, GNL1, PPM1H, TAP2, AFF3, GALC, IL2RA, EGR2, MICA, CDNF, OR12D3, WDFY4, DDR1, MACIR, CCSER2, PCDH15, PAPOLG, DNAI1, PCM1, ASB15, PDE3A,
DAXX, ITPR3, CDSN, CACNG4, ATP6V1G2, AHR, CCNG2, COL11A2, NFKBIL1, PRKN, TRIM40, CPXM1, EHMT2, ZKSCAN8, HLA-DMB, MUCL3, RIPOR2, NKAPL, HLA-DOA, SHKBP1, TRIM15, ABCF1, B3GNT2, BATF, SLC7A1,
ERBB4, BTNL2, TNFAIP3, DSCAM, RNF5, DOK6, TNPO3, PDE2A, FADS1, AGER, BTN2A1, SLC44A4, CEP43, HLA-DQA1, KIFC1, SLC6A11, HLA-B, SLC17A8, KLF7, ADGRA1, UNC5C, PUS10, PAX5, TNFRSF11B, LONRF2,
ETFA, PAPOLA, HSD17B8, SYNGAP1, PPP1R11, POU5F1, ZNF175, HLA-G, HLA-DOB, CYP4F22, CD40, BCL2L15, MMP16, CEP128, ARID5B, GPSM3, HLA-DRA, SEC24B, TRIM39, STXBP6, OR2H1, STAT4, MAS1L, PDS5A, IL2RB,
HLA-DMA, SPSB1, HSPA14, RNASET2, OCA2, ANKRD55, NTN1, TRAF1, CCL21, ARHGEF3, TMEM135, POLR1H, GALNT18, MLN, PLD4, BAG6, PGBD1, CNTFR, NYAP2, GPX3, PHF19, LRRC18, WHR1, CSF2, ATAT1,
HLA-DRB1, PSORS1C1, RPP21, BRD2, MCCD1, TRPS1, GPANK1, CTNNA3, BLK, ZFP57, BTN3A3, NRXN1, HLA-DPB1, IL6R, TNF, RASSF8, HLA-DQA2, C6orf47, REL, MSH5, ZMYM4, FAM135B, CTIF, MCTP1, OTUD7A,
ATP8A1, ETS1, PHTF1, TRIM26, TRIM10, ALPL, RSBN1, TAPBP, TAGAP, CNTNAP4, SPATA31F1, CD2, MUC21, ZNF99, ZBTB22, LEMD2, GCH1, CCHCR1, SFTA2, PRKCH, SLCO1C1, MAGI3, C6orf15, ISG20, NFKBIE,
RCHY1, TCF19, FOXO1, TMEM121, ZKSCAN4, LY6G5C, NRG3, CFB, ZSCAN9, BLTP1, SIGLEC6, EMILIN2, DHX16, DCLRE1C, MDC1, PSMA4, GABARAPL3, ZPBP2, MDGA2, PPP1R18, TNR, HLA-E, CD247, GSN, EGFL8,
ENHO, SKIC2, N4BP1, LTA, HLA-F, TUT7, SULT1C3, UQCC2, PARD3B, UBASH3A

Gene set: Rheumatoid arthritis
